Organism: Homo sapiens
Source: Enrichr library Rare Diseases AutoRIF ARCHS4 Predictions
Set type: genes associated with a disease
Resource: https://amp.pharm.mssm.edu/geneshot/

Genes (200):
TFR2, APOA5, ACSM5, APOC3, ORM1, C4BPA, UGT1A1, MTND4P20, C8A, G6PC1, TDO2, RBP5, PROC, SERPINC1, SLC22A10, HPN, APOC4-APOC2, CFHR4, SAA4, ASGR2, GLYATL1, FTCD, ABCB4, SLC38A4, RP5-966M1.6,
SLC22A7, PON1, SHMT1, ASL, C6, GYS2, ACSM2A, ANG, GNMT, GC, TF, DMGDH, SLCO1B1, FGB, FGL1, C3, ARG1, FCN2, C4A, LRG1, AGXT, PIPOX, SULT2A1, GATM, RGN,
UROC1, ADH6, FETUB, EPHX1, C2, C3P1, CPB2, ACMSD, MASP2, C9, TMPRSS6, ORM2, CFHR2, AMBP, RBP4, AFM, CYP4A22, SERPINA4, IGFALS, GJB1, GBP7, DPYS, UGT2B4, SDS, SERPINA11,
UGT2B15, PON3, ABCB11, MBL2, C4B, C8G, UGT2B10, UGT2B7, CYP8B1, CFHR1, A1BG, F7, SERPINA1, MAT1A, VTN, APOC4, HSD17B6, SLC2A2, UGT1A3, F13B, ACOT12, BHMT, ABCG8, RP4-608O15.3, SARDH,
UGT1A9, INHBC, CFH, AOX1, NAT2, PLGLB2, RDH16, ADH1C, SCARB1, ALB, CYP2C8, SLC25A47, FMO3, CYP2C9, SERPINA10, PGLYRP2, CYP2D6, NR1I2, GLYAT, F12, HAO2, ANGPTL3, BHMT2, UGT1A4, F2,
HPX, APOC2, HAO1, SLC38A3, SLCO1B3, CERS2, RP11-35N6.6, PRODH2, SERPIND1, CPN2, SEC16B, A1CF, AGT, ACOX2, CFB, PLG, AGXT2, CYP4F2, MST1, ALDH1L1, ACSM2B, CFHR3, HGD, CYP2A6, CYP2E1,
ALDH4A1, TMEM176A, KNG1, KLKB1, LPA, F11, APOF, TAT, HGFAC, SLC28A1, CFHR5, AADAC, HABP2, C8B, APCS, SLC17A2, F9, AKR1C4, HPD, POR, ADH4, FGA, CYP4A11, OTC, ADH1A,
CYP2C18, C5, ABCG5, PC, EHHADH, APOH, SLC27A2, HP, ITIH3, OIT3, SLC10A1, APOC1, HRG, AMDHD1, HPR, SLC22A1, BAAT, SERPINF2, CYP2B6, SAA2-SAA4, ITIH1, GCKR, PCK1, FGG, ITIH4

Set: Atrial septal defect coronary sinus
